Organism: Aspergillus nidulans FGSC A4
Source: Gene Ontology annotations
Aspect: molecular function
Evidence codes: IBA biological aspect of ancestor; IEA electronic annotation

Genes annotated directly (3):
- ANIA_04043 (signal recognition particle subunit SRP68): enables, IEA
- ANIA_04580 (signal recognition particle 14 kDa protein): enables, IEA
- ANIA_08246 (signal recognition protein srpA): enables, IBA

GO term: endoplasmic reticulum signal sequence receptor activity
Binding to an endoplasmic reticulum signal peptide, a short stretch of amino acids found in a protein that acts as a signal to localize the protein to the endoplasmic reticulum.
Identifier: GO:0030942
Synonyms: ER signal peptide binding
Parent terms: is a signal sequence receptor activity
